Gene set: shh
Organism: Homo sapiens
Source: Harmonizome dataset GeneRIF Biological Term Annotations
Set type: biological term
Association: gene-biological term associations from literature-supported statements describing functions of genes
Measurement: association by literature curation
sonic hedgehog. This gene encodes a protein that is instrumental in patterning the early embryo. It has been implicated as the key inductive signal in patterning of the ventral neural tube, the anterior-posterior limb axis, and the ventral somites. Of three human proteins showing sequence and functional similarity to the sonic hedgehog protein of Drosophila, this protein is the most similar. The protein is made as a precursor that is autocatalytically cleaved; the N-terminal portion is soluble and contains the signalling activity while the C-terminal portion is involved in precursor processing. More importantly, the C-terminal product covalently attaches a cholesterol moiety to the N-terminal product, restricting the N-terminal product to the cell surface and preventing it from freely diffusing throughout the developing embryo. Defects in this protein or in its signalling pathway are a cause of holoprosencephaly (HPE), a disorder in which the developing forebrain fails to correctly separate into right and left hemispheres. HPE is manifested by facial deformities. It is also thought that mutations in this gene or in its signalling pathway may be responsible for VACTERL syndrome, which is characterized by vertebral defects, anal atresia, tracheoesophageal fistula with esophageal atresia, radial and renal dysplasia, cardiac anomalies, and limb abnormalities. Additionally, mutations in a long range enhancer located approximately 1 megabase upstream of this gene disrupt limb patterning and can result in preaxial polydactyly. [provided by RefSeq, Jul 2008] (NCBI Entrez Gene Database, 6469)

Genes (76):
- ZIC2 (Zic family zinc finger 2)
- SMAD3 (SMAD family member 3)
- FOXF1 (forkhead box F1)
- PDX1 (pancreatic and duodenal homeobox 1)
- TERT (telomerase reverse transcriptase)
- AR (androgen receptor)
- HHAT (hedgehog acyltransferase)
- SIX3 (SIX homeobox 3)
- TP63 (tumor protein p63)
- NFKB1 (nuclear factor kappa B subunit 1)
- MMP9 (matrix metallopeptidase 9)
- ZIC1 (Zic family zinc finger 1)
- IHH (Indian hedgehog signaling molecule)
- PAX3 (paired box 3)
- PTCH1 (patched 1)
- FOXE1 (forkhead box E1)
- FGF4 (fibroblast growth factor 4)
- ABO (ABO, alpha 1-3-N-acetylgalactosaminyltransferase and alpha 1-3-galactosyltransferase)
- LZTFL1 (leucine zipper transcription factor like 1)
- SOX9 (SRY-box transcription factor 9)
- EGF (epidermal growth factor)
- BMP2 (bone morphogenetic protein 2)
- TAP1 (transporter 1, ATP binding cassette subfamily B member)
- CTNNB1 (catenin beta 1)
- SOSTDC1 (sclerostin domain containing 1)
- WNT8B (Wnt family member 8B)
- BCOR (BCL6 corepressor)
- VEGFC (vascular endothelial growth factor C)
- BMP4 (bone morphogenetic protein 4)
- PGF (placental growth factor)
- PTEN (phosphatase and tensin homolog)
- BTG2 (BTG anti-proliferation factor 2)
- GPC5 (glypican 5)
- BCL6 (BCL6 transcription repressor)
- SERPINE2 (serpin family E member 2)
- ITGB1 (integrin subunit beta 1)
- CASP9 (caspase 9)
- RUNX3 (RUNX family transcription factor 3)
- BOC (BOC cell adhesion associated, oncogene regulated)
- YAP1 (Yes1 associated transcriptional regulator)
- SMO (smoothened, frizzled class receptor)
- FHL2 (four and a half LIM domains 2)
- ULK3 (unc-51 like kinase 3)
- FLT4 (fms related receptor tyrosine kinase 4)
- NR5A2 (nuclear receptor subfamily 5 group A member 2)
- NOTCH1 (notch receptor 1)
- EGFR (epidermal growth factor receptor)
- TGIF1 (TGFB induced factor homeobox 1)
- LAMA5 (laminin subunit alpha 5)
- AKT1 (AKT serine/threonine kinase 1)
- NELL1 (neural EGFL like 1)
- FOXM1 (forkhead box M1)
- SUFU (SUFU negative regulator of hedgehog signaling)
- GLI2 (GLI family zinc finger 2)
- ESR1 (estrogen receptor 1)
- CDX2 (caudal type homeobox 2)
- INHBB (inhibin subunit beta B)
- WNT5A (Wnt family member 5A)
- BDNF (brain derived neurotrophic factor)
- PTCH2 (patched 2)
- SIRT1 (sirtuin 1)
- NRP1 (neuropilin 1)
- COL1A1 (collagen type I alpha 1 chain)
- SNAI1 (snail family transcriptional repressor 1)
- SCUBE2 (signal peptide, CUB domain and EGF like domain containing 2)
- VEGFA (vascular endothelial growth factor A)
- SHH (sonic hedgehog signaling molecule)
- FGF10 (fibroblast growth factor 10)
- CXCR4 (C-X-C motif chemokine receptor 4)
- GLI1 (GLI family zinc finger 1)
- FGFR2 (fibroblast growth factor receptor 2)
- TGFBR1 (transforming growth factor beta receptor 1)
- NOG (noggin)
- GAS1 (growth arrest specific 1)
- GLI3 (GLI family zinc finger 3)
- HHIP (hedgehog interacting protein)
